Organism: Escherichia coli K-12
Source: Gene Ontology annotations
Aspect: molecular function
Evidence codes: IDA direct assay

Genes annotated directly (1):
- insI1 (IS30 transposase): enables, IDA PMID:2154486

GO term: DNA insertion or deletion binding
Binding to a double-stranded DNA region containing an insertion or a deletion.
Identifier: GO:0032135
Synonyms: insertion binding
Parent terms: is a mismatched DNA binding
